CUL7
Homo sapiens, Harmonizome dataset Pathway Commons Protein-Protein Interactions

cullin 7. The protein encoded by this gene is a component of an E3 ubiquitin-protein ligase complex. The encoded protein interacts with TP53, CUL9, and FBXW8 proteins. Defects in this gene are a cause of 3M syndrome type 1 (3M1). Two transcript variants encoding different isoforms have been found for this gene. [provided by RefSeq, Dec 2009] (NCBI Entrez Gene Database, 9820)

Link: http://www.ncbi.nlm.nih.gov/gene/9820
Set type: interacting protein
Association: protein-protein associations from low-throughput or high-throughput protein-protein interaction data
Measurement: association by data aggregation

Genes (120):
- FBXL16 (F-box and leucine rich repeat protein 16)
- CCDC8 (coiled-coil domain containing 8 subunit of 3M complex)
- SF3B2 (splicing factor 3b subunit 2)
- USP28 (ubiquitin specific peptidase 28)
- UBA52 (ubiquitin A-52 residue ribosomal protein fusion product 1)
- LONP1 (lon peptidase 1, mitochondrial)
- COMMD1 (copper metabolism domain containing 1)
- ASB2 (ankyrin repeat and SOCS box containing 2)
- TSPAN10 (tetraspanin 10)
- SF3B3 (splicing factor 3b subunit 3)
- PARD3 (par-3 family cell polarity regulator)
- CUL9 (cullin 9)
- CCT7 (chaperonin containing TCP1 subunit 7)
- UBE2D3 (ubiquitin conjugating enzyme E2 D3)
- MRPL13 (mitochondrial ribosomal protein L13)
- ALDH18A1 (aldehyde dehydrogenase 18 family member A1)
- TUBB3 (tubulin beta 3 class III)
- ERCC6 (ERCC excision repair 6, chromatin remodeling factor)
- ANAPC1 (anaphase promoting complex subunit 1)
- CCT3 (chaperonin containing TCP1 subunit 3)
- TP53BP1 (tumor protein p53 binding protein 1)
- PNMA2 (PNMA family member 2)
- USP9X (ubiquitin specific peptidase 9 X-linked)
- MPDZ (multiple PDZ domain crumbs cell polarity complex component)
- RBX1 (ring-box 1)
- CUL1 (cullin 1)
- PFDN5 (prefoldin subunit 5)
- UTRN (utrophin)
- LETM1 (leucine zipper and EF-hand containing transmembrane protein 1)
- NUDT16L1 (nudix hydrolase 16 like 1)
- YWHAG (tyrosine 3-monooxygenase/tryptophan 5-monooxygenase activation protein gamma)
- CEP250 (centrosomal protein 250)
- ARHGAP12 (Rho GTPase activating protein 12)
- PLOD1 (procollagen-lysine,2-oxoglutarate 5-dioxygenase 1)
- ARF1 (ARF GTPase 1)
- DUSP9 (dual specificity phosphatase 9)
- PLOD3 (procollagen-lysine,2-oxoglutarate 5-dioxygenase 3)
- RCN2 (reticulocalbin 2)
- YBX3 (Y-box binding protein 3)
- YBX1 (Y-box binding protein 1)
- UBC (ubiquitin C)
- PALS1 (protein associated with LIN7 1, MAGUK p55 family member)
- USP7 (ubiquitin specific peptidase 7)
- VARS1 (valyl-tRNA synthetase 1)
- GRB2 (growth factor receptor bound protein 2)
- YWHAZ (tyrosine 3-monooxygenase/tryptophan 5-monooxygenase activation protein zeta)
- PPM1G (protein phosphatase, Mg2+/Mn2+ dependent 1G)
- TP53 (tumor protein p53)
- EEF2 (eukaryotic translation elongation factor 2)
- MOB1A (MOB kinase activator 1A)
- LNX2 (ligand of numb-protein X 2)
- CCND1 (cyclin D1)
- AFDN (afadin, adherens junction formation factor)
- CCT5 (chaperonin containing TCP1 subunit 5)
- LATS2 (large tumor suppressor kinase 2)
- CPVL (carboxypeptidase vitellogenic like)
- NEDD8 (NEDD8 ubiquitin like modifier)
- MAPK14 (mitogen-activated protein kinase 14)
- PPP2R1A (protein phosphatase 2 scaffold subunit Aalpha)
- TUBB (tubulin beta class I)
- TSPYL4 (TSPY like 4)
- TCP1 (t-complex 1)
- MKNK1 (MAPK interacting serine/threonine kinase 1)
- SMG5 (SMG5 nonsense mediated mRNA decay factor)
- YWHAQ (tyrosine 3-monooxygenase/tryptophan 5-monooxygenase activation protein theta)
- VCP (valosin containing protein)
- UBE2M (ubiquitin conjugating enzyme E2 M)
- CDKN2A (cyclin dependent kinase inhibitor 2A)
- CCT4 (chaperonin containing TCP1 subunit 4)
- PABPC1 (poly(A) binding protein cytoplasmic 1)
- TRIP13 (thyroid hormone receptor interactor 13)
- HNRNPUL1 (heterogeneous nuclear ribonucleoprotein U like 1)
- MRPL52 (mitochondrial ribosomal protein L52)
- TRAF1 (TNF receptor associated factor 1)
- MDM2 (MDM2 proto-oncogene)
- FBXW8 (F-box and WD repeat domain containing 8)
- OLA1 (Obg like ATPase 1)
- ANAPC5 (anaphase promoting complex subunit 5)
- CCT6B (chaperonin containing TCP1 subunit 6B)
- BAG2 (BAG cochaperone 2)
- PTPN13 (protein tyrosine phosphatase non-receptor type 13)
- PYCR3 (pyrroline-5-carboxylate reductase 3)
- PLXNB3 (plexin B3)
- SKP2 (S-phase kinase associated protein 2)
- TUBB6 (tubulin beta 6 class V)
- CUL2 (cullin 2)
- MAPKAPK3 (MAPK activated protein kinase 3)
- DCAF7 (DDB1 and CUL4 associated factor 7)
- PPP2R2A (protein phosphatase 2 regulatory subunit Balpha)
- TDRD12 (tudor domain containing 12)
- BAG6 (BAG cochaperone 6)
- ABL1 (ABL proto-oncogene 1, non-receptor tyrosine kinase)
- OBSL1 (obscurin like cytoskeletal adaptor 1)
- MAP4K1 (mitogen-activated protein kinase kinase kinase kinase 1)
- FBXO2 (F-box protein 2)
- COLGALT1 (collagen beta(1-O)galactosyltransferase 1)
- PABPC4 (poly(A) binding protein cytoplasmic 4)
- LARP1 (La ribonucleoprotein 1, translational regulator)
- VBP1 (VHL binding protein 1)
- AMOTL1 (angiomotin like 1)
- IRS1 (insulin receptor substrate 1)
- CCT2 (chaperonin containing TCP1 subunit 2)
- MEGF10 (multiple EGF like domains 10)
- CCT6A (chaperonin containing TCP1 subunit 6A)
- MAPKAPK2 (MAPK activated protein kinase 2)
- CCT8 (chaperonin containing TCP1 subunit 8)
- SIRT7 (sirtuin 7)
- SOX2 (SRY-box transcription factor 2)
- PDCD5 (programmed cell death 5)
- STXBP4 (syntaxin binding protein 4)
- RPL5 (ribosomal protein L5)
- PATJ (PATJ crumbs cell polarity complex component)
- MAPK11 (mitogen-activated protein kinase 11)
- COPS4 (COP9 signalosome subunit 4)
- RABGAP1 (RAB GTPase activating protein 1)
- SKP1 (S-phase kinase associated protein 1)
- HADHB (hydroxyacyl-CoA dehydrogenase trifunctional multienzyme complex subunit beta)
- SMG7 (SMG7 nonsense mediated mRNA decay factor)
- YWHAH (tyrosine 3-monooxygenase/tryptophan 5-monooxygenase activation protein eta)
- TUBB2A (tubulin beta 2A class IIa)
